# pontocerebellar hypoplasia type 9

Organism: Saccharomyces cerevisiae S288C
Source: Alliance of Genome Resources disease annotations
Evidence codes: IEA electronic annotation

A pontocerebellar hypoplasia that is characterized by progressive microcephaly, spasticity, seizure and brain atrophy, has material basis in autosomal recessive inheritance of mutation in the AMPD2 gene.

Associated genes (2):
- AMD1 (AMP deaminase): implicated via orthology, IEA based on AMPD2 (Hsa)
- YJL070C (metallo-dependent hydrolase superfamily protein): implicated via orthology, IEA based on AMPD2 (Hsa)

Identifier: DOID:0060278
Synonyms: PCH9
Parent terms: is a pontocerebellar hypoplasia
